ZFP90 (ZFP90 zinc finger protein)
Homo sapiens, ChEA3 tissue library, lung

Content: genes co-expressed with the factor in samples of this tissue

Co-expressed genes (300):
CTD-2285G11.1, ADAM21, ZNF512, AC009120.3, PFN1P4, RPL23AP34, RP11-343C2.9, AC090774.2, RP11-23J9.7, XX-FW81066F1.2, GPR79P, MRPL35P3, RP11-84A14.6, RP11-508N22.9, TRIM26BP, RP11-403I13.4, DEFB109B, IFITM4P, RP13-210D15.4, RP11-741G21.1, RP11-100G15.12, YTHDF3, AC010642.2, RP11-402G3.5, RP11-848G14.2,
LGALS9DP, RP11-613H2.1, FXYD6-FXYD2, AC131097.4, PDZK1P1, RP3-511B24.5, CYP4A26P, AC007283.4, ENPP7P4, BMS1P7, CLDN34, RP11-481L19.3, PTP4A1P6, RP11-346J10.2, CSPG4P5, OR52H2P, CTC-312O10.2, RP11-131M6.1, CDRT15, BCRP1, RP11-481L19.2, COX7BP2, RP13-228J13.10, CCDC196, FAM91A1,
RP11-27I1.4, OR2A42, OR5BK1P, RP11-15B24.3, OR2A1, HCG22, NIPA2P1, CTC-250P20.2, OR6U2P, RP11-672F9.1, AC007272.3, FAM238A, CCL27, RP11-113C12.4, GRIFIN, RP11-727A23.8, ENPP7P5, RP11-403I13.9, BMS1P21, AC004381.8, OR5E1P, FAM25BP, SPINK7, AC073464.7, FAM74A3,
OR10AB1P, RP11-644F5.15, RP5-937E21.8, MED28P8, RP11-690I21.3, OR8T1P, RP11-274B21.13, AC055876.1, PLGLA, RP11-477J21.2, RP11-368M16.7, RP11-1281K21.2, KRT18P60, OR7E101P, BP-2171C21.2, REG3G, RP11-231C14.6, OR5BT1P, AC005779.2, PCBP2P1, OR52V1P, RP11-586K12.13, PLGLB2, RP11-605P22.1, PFN1P8,
NUP210P3, RP1-172H20.4, RP11-303G3.6, AL450992.6, RP11-192N10.2, GPAA1P1, RP11-340E6.1, FAM25A, RP13-210D15.9, AGAP13P, ETDB, BMS1P4, RSU1P3, CASP8AP2, BMS1P3, AC243587.1, HMGN2P5, GOLGA8M, PFN1P6, RP11-182J1.14, OOSP1, KRT8P47, VENTXP6, RP5-1173I20.1, OR5BA1P,
OR6E1P, ACSM5P1, PARGP1, ULK4P2, SIGLEC22P, ENPP7P7, PGBD4P3, RP11-551L14.8, RP11-402G3.3, RP11-403P17.5, GS1-124K5.8, LY6L, RP11-266K4.1, AQP2, RP11-645C24.4, CTC-527H23.1, HMGN2P28, PFN1P3, RP11-382B18.5, RP11-752G15.4, RP13-644M16.4, AC093063.2, RP11-141C7.2, RP11-576N17.3, TAS2R12P,
C14orf180, RP11-505K9.4, RP11-1280N14.3, RP11-166N6.3, TRGV1, SPATA20P1, TMED11P, RP11-157L3.6, RP11-123K3.4, AC018804.6, DPYS, VPS11, WASHC2FP, PRR13P1, RHOXF1P1, RP11-343C2.7, AC073135.8, CICP6, RP11-506K19.1, RP11-295P9.13, OR56B4, RP11-686G8.1, RP11-369J21.13, PPP1R2P4, CDRT15P1,
RP11-106M3.2, RP11-74M13.5, UGT2B10, ANKRD18CP, CYP2G1P, RNF186, TUBA3E, MYH7, AL365273.1, FAM151A, SVIL2P, PDE4DIPP4, TNNI3K, RPSAP41, MRPS6P2, ANKRD62P1, TSSK1B, TSSK2, AC213203.1, DEFB109A, IGHE, RP11-250H24.2, TUBA3D, RP11-815J4.6, DPPA2P4,
RP11-702H23.2, CTD-2649C14.1, AC027682.1, CH17-385C13.2, RP11-322N21.2, CTD-2313N18.7, KRTAP5-2, TDH, SMIM10L2B, RP11-23J9.6, RP11-213G2.1, RBBP4P2, NT5C1B, RPL23AP51, RP4-665N4.4, SAPCD1, ACKR5, RP11-1305N21.3, RP11-795F19.5, AC018735.1, ENPP7P1, RP4-614O4.11, PPIEL, HCG27, LINC02881,
AC114737.3, LAP3, MYOT, MBL3P, ZDHHC4P1, AC005041.11, RP11-392E22.5, RPS21P4, CASP1P2, RP11-346M5.1, RP11-184J23.2, SMURF2P1, ZNF705A, AC007389.1, DEFB109D, ANTXRLP1, OR2A4, C5orf67, RP11-206L10.8, SNX18P26, DPPA2P3, AC092835.2, ADAM20, CYP4F25P, RP11-986G18.3,
HMGN2P38, UGT2B17, AC023908.1, CLCP1, CSPG4P13, RP11-697N18.3, RP11-353N4.5, ULK4P1, AP005242.1, CR848007.2, GLUD1P6, GKN3P, CADM3, CTD-2547E10.6, KIAA0040, ALX3, ZNF883, ZNF550, RP13-33H18.1, BPIFB9P, RP11-440I14.4, PPP1R2, HSD3BP5, LRRC37A15P, IMPA1P1,
PGAM2, AC007875.2, BEND3P3, RP11-50E11.2, CH17-478G19.2, AC010547.9, RP11-404P21.9, AC144568.4, AC005822.1, MGAT2, HMGN2P35, ANKRD20A17P, HNRNPA1P62, PARG, OR2C3, STRIP1, GJA9, BTNL10P, ENPP7P14, CSNK2A3, TMED6, FAM91A3P, CEACAM20, RP11-474N8.9, GCSHP3
